GO term: positive regulation of phospholipid biosynthetic process
Species: Macaca mulatta
Database: Gene Ontology annotations
Description: Any process that activates or increases the frequency, rate or extent of the chemical reactions and pathways resulting in the formation of phospholipids.
Identifier: GO:0071073
Synonyms: positive regulation of phospholipid anabolism; positive regulation of phospholipid biosynthesis; positive regulation of phospholipid formation; positive regulation of phospholipid synthesis; up regulation of phospholipid biosynthetic process; up-regulation of phospholipid biosynthetic process
Parent terms: is a positive regulation of lipid biosynthetic process; is a regulation of phospholipid biosynthetic process; is a positive regulation of phospholipid metabolic process
Regulates: positively regulates phospholipid biosynthetic process
Child terms with annotated genes: positive regulation of phosphatidylinositol biosynthetic process (3); positive regulation of 1-phosphatidyl-1D-myo-inositol 4,5-bisphosphate biosynthetic process (4); positive regulation of phosphatidic acid biosynthetic process (1); positive regulation of phosphatidylcholine biosynthetic process (1)
Aspect: biological process
Evidence codes: IEA electronic annotation

Genes annotated directly (1):
- CHP1 (calcineurin like EF-hand protein 1): involved in, IEA

Further genes annotated to more specific terms (9):
- NR1H4 (nuclear receptor subfamily 1 group H member 4)
- HTR2C (5-hydroxytryptamine receptor 2C)
- HTR2B (5-hydroxytryptamine receptor 2B)
- PITPNM2 (phosphatidylinositol transfer protein membrane associated 2)
- PLCH2 (phospholipase C eta 2)
- HTR2A (5-hydroxytryptamine receptor 2A)
- DGKH (diacylglycerol kinase eta)
- ACSL3 (acyl-CoA synthetase long chain family member 3)
- PITPNM1 (phosphatidylinositol transfer protein membrane associated 1)
